Organism: Schizosaccharomyces pombe
Source: PomBase single-locus phenotype annotations

Genes whose perturbation gives this phenotype (2):
- rec8 (meiotic cohesin complex kleisin subunit Rec8): rec8delta (deletion, microscopy) PMID:12665553
- rec11 (meiotic cohesin complex STAG protein Rec11): rec11delta (deletion, microscopy) PMID:12665553

Phenotype: decreased meiotic sister chromatid cohesion along chromosome arms
A cellular process phenotype in which cohesion between sister chromatids is decreased along the length of the chromosome arms during meiosis.
Identifier: FYPO:0004666
Synonyms: abnormal sister chromatid cohesion along chromosome arms during meiosis; decreased meiotic sister chromatid cohesion, arms; reduced meiotic sister chromatid cohesion along chromosome arms
Parent terms: is a abnormal meiotic sister chromatid cohesion
